Organism: Homo sapiens
Source: ChEA3 tissue library, innate immunity
Content: genes co-expressed with the factor in samples of this tissue

Co-expressed genes (300):
ZNF578 MRLN BANK1 C1orf210 SPTB MTRNR2L2 AL049794.1 SACK1C IGHD GDPD4 AC008686.1 RGR XX-CR54.1 TPTE2P2 RP3-499B10.3 C20orf144 TECRL AC009967.3 CTD-2206N4.4 RP11-564A8.4 IARS2P1 RP11-347J14.4 C1orf167 AKAP19 PATE2
RAX2 EPS15P1 DR1 ST13P5 PDILT AL354828.1 HTR1D ART3 ZNF85 CYP17A1 KCNJ14 ZNF559 TULP1 DBIL5P2 BSND PSMD10P2 FAM9C A1CF RP11-64D22.1 HRG RP11-1016B18.1 UGT8 CPN2 TM4SF20 RP11-472B18.1
ARHGAP42P4 PRORSD1P RP3-340H11.2 ZNF460 MTRNR2L13 RP5-1063M23.3 CTD-2542C24.2 DDX19B GVQW1 WASHC2EP COL20A1 CEP164P1 BTN3A1 EHMT1 GNGT1 AC007326.1 SLC28A2 ANKRD45 DRC5 DMGDH GREB1 BEND2 SLC22A25 LINC00674 POU6F2
ANXA13 SMURF2P1 ZNF594 RP11-586D19.1 ZNF2 WDR72 FFAR1 MATN1 SPPL2B MKRN9P CD37 ATP6V1G1P7 EIF3EP2 EMBP1 CLDN10 PIGFP2 RP11-430L17.1 RASSF6 CTCFL RPL17P33 TRAPPC2 HMGB1P8 TBX4 COX6B2 PANO1
CTD-2568A17.1 SNTN FAM50B FAM90A24 NFX1 TTC16 RP11-624J6.2 RP11-432M8.18 AC013264.1 IGSF1 RP5-961K14.2 CKLF-CMTM1 LINC02898 ST6GAL1 ANKFN1 RP5-1009N12.1 MTND5P5 PYHIN1 CEP44 RP11-69L16.5 PVRIG SLC52A3 RP11-73E6.2 NME9 HMGB1P16
RP13-585F24.1 ZNF430 ARHGAP25 AL365202.1 RPSAP18 IGHV3-30 DCDC1 RP11-480N24.4 UGT2A1 RP11-1084A12.1 SRMP2 RPS6P7 LYG2 PARGP1 DPH7 CH17-60O17.7 GLRXP3 RP11-236P24.1 PRR23C MROH2B DNAH9 SHLD2P2 RP11-1060J15.3 OR2AO1P OR11H12
PTCHD1 KIAA2012 CCDC187 CTD-2643K12.1 EEF1DP6 FAM90A16 RP11-142L1.3 FAM90A18 FAM90A19 HMGB1P7 FAM90A9 NMD3P1 PCGF7P RPS3AP41 RP11-50E11.2 RP11-151H2.3 RPL36AP13 RP11-677M14.6 RPL32P26 RNF43 DFFB BCL2L15 RPL7P41 IYD RPS6P16
IGKV1-9 AC003006.7 RP11-834C11.7 ABHD12B CYP4F3 XRCC6P2 RP11-253E3.1 RP11-464D20.2 RP11-175P19.2 PARN RPL21P122 TCP11L2 RP11-766H1.1 OR11H13P OR7D2 XBP1P1 FTLP15 ADIPOQ PCDH9 NUBP2 UCP3 LGSN BTN3A2 ZNF134 ITGB3BP
MSTO2P CD79A GDA ZNF781 MBD3L3 ITIH1 DAO TPRXL ZNF345 RDH16 LHFPL5 GFRAL ZSCAN21 TRAV29DV5 RP11-804M7.1 RP11-17M15.2 CLEC20A PRND RP11-383F6.1 PTGES3L ATP5MGL CLEC3A PABPC1P11 IL16 OTP
GRM7 CCDC198 NEIL1 DMC1 ELMOD3 PROX2 LDHAL6CP FOXL2NB NOS2P3 RP11-209M4.1 RP1-76C18.1 VN1R2 FRMPD3 POU5F2 AC093162.5 KRABD2 OR2A7 CELA2A FAM74A4 TREML2 CLK4 TEX12 TYW1 PLIN5 KHDC1
TMEM80 SYCE2 RPSAP12 MOV10L1 ST8SIA5 USP29 AL596220.1 PKD2L2 HTN3 MTND4P30 IGFL4 SDR42E1 RP11-95J11.1 DNAH6 MSANTD1 HSD17B7P2 PON3 PDE4C SEC14L4 MGME1 PKIG FLG2 PCDHGA5 HYKK ASB11
TUBD1 LRRC57 ACADL OR11A1 HMCN2 DRC3 GDF5 FBXO24 ZNF221 RPS26P56 CFAP65 RP11-266I3.1 DND1P1 OBSCN-AS1 CTB-159G17.4 SENP8 CABP1 AGAP10P DOCK8-AS1 RPL13AP25 RTKN2 DDX50P1 SIM2 RP11-56B16.2 CD79B

Transcription factor: ZNF630 (zinc finger protein 630)
